# focal segmental glomerulosclerosis 8

Organism: Caenorhabditis elegans
Source: Alliance of Genome Resources disease annotations
Evidence codes: IEA electronic annotation

A focal segmental glomerulosclerosis that has material basis in an autosomal dominant mutation of the ANLN gene on chromosome 7p14.2.

Associated genes (3):
- ani-1 (Anillin-like protein 1): implicated via orthology, IEA based on ANLN (Hsa)
- ani-2 (Anillin-like protein 2): implicated via orthology, IEA based on ANLN (Hsa)
- ani-3 (Anillin-like protein 3): implicated via orthology, IEA based on ANLN (Hsa)

Identifier: DOID:0111133
Synonyms: ANLN-related condition; FSGS8
Parent terms: is a autosomal dominant disease; is a focal segmental glomerulosclerosis
